microRNA set: mammary gland specific
Species: Homo sapiens
Database: miEAA, isomiRdb Tissue specific mature

microRNAs (13):
- hsa-miR-4455
- hsa-miR-767-5p
- hsa-miR-12135
- hsa-miR-877-5p
- hsa-miR-7706
- hsa-miR-5701
- hsa-miR-181d-5p
- hsa-miR-7977
- hsa-miR-148b-5p
- hsa-miR-3182
- hsa-miR-4454
- hsa-miR-181b-5p
- hsa-miR-98-5p
